Organism: Homo sapiens
Source: Harmonizome dataset TargetScan Predicted Conserved microRNA Targets
Set type: microRNA
Association: target gene-microRNA associations predicted using conserved miRNA seed sequences
Measurement: association by computational motif search

Genes (205):
CNOT7, SMIM18, FANCM, TMED2, WNK3, SLC2A12, SLC25A26, CACNA2D2, VAMP4, ACOT13, KCNN2, JMJD1C, CAMK2D, APBB2, DYNAP, MLANA, SPOPL, MYB, SLC4A5, EDNRB, E2F3, NT5C1B, SPARCL1, DDX3X, LCORL,
SATB2, IGSF3, LRTOMT, ASF1B, SOSTDC1, CPA4, HMGN2, LRP8, PROX1, SERBP1, LRRC57, IER5L, IL20RB, RABGAP1, PLN, TRPC1, PHB1, HCN1, SPTLC3, CDC23, ESR1, RPA1, GFPT1, WIPI2, GALC,
RAD23B, BRWD3, ADARB2, BSDC1, CAMSAP2, IRX2, GLB1, HEPHL1, ZNF148, PRRG1, MTCP1, STAG3L4, OST4, CCDC186, ANGPT2, DCBLD2, FBXO32, SOX4, FGF14, SFXN5, KMT2C, SERPINE1, DMRT3, TRAF3, CTBP2,
NHLH2, RBIS, MIEF1, CHST11, LIFR, ZBTB34, ZPLD1, CDH2, PCGF3, BCL11A, DDN, MEX3D, CACNG7, PICALM, CLTC, SOX5, NASP, BAZ1B, GNG4, LHX3, MRI1, MBNL2, UQCRB, EIF2S1, CENPO,
GABRB1, KIAA1549, SRGAP2, B4GALNT1, TARDBP, YY1, ERO1B, SMCO4, FAM76B, CBLL1, MAPK14, DTHD1, LRRTM2, NLK, METTL8, ARHGEF26, MAML3, CPEB4, ZCCHC3, PKD2, ENY2, PAN3, KLF12, UBE2H, MIPOL1,
MIER3, NFYB, PPP2R5E, ZHX3, GJA3, ROBO2, ZNF106, ATP2B1, QKI, NECAB1, NT5C2, NFYC, EPHA5, FIGN, GNAI3, C1orf122, PIP4P1, FXYD6, CPEB2, NWD1, NOTCH3, SYT1, FMNL3, MAPT, SLC40A1,
CXCL12, MECP2, RASGEF1A, TBCEL, FZD7, VPS53, CCNT2, DCX, ARHGAP5, MAN2A2, GTPBP2, ZRANB1, CMTM4, AEBP2, SIK2, PTGFR, TRIB2, TMEM64, USP47, SS18L1, NOVA1, GRM5, SYT13, TNFRSF19, MARCHF3,
CORO2A, TXLNA, FOXK1, ARID1B, MIER2, MSRB3, AMOTL1, ERCC4, RRAGD, KMT2A, TBC1D30, UNC5D, PTPN3, TMEM135, MCTP2, IGF1, SHC3, KCNN3, RICTOR, AMER1, L2HGDH, PAPPA, H6PD, SHISA9, TNRC6B,
ACVR1B, SHANK2, SLC24A2, PURB, SHISA7

Gene set: hsa-miR-573
microRNA 573. microRNAs (miRNAs) are short (20-24 nt) non-coding RNAs that are involved in post-transcriptional regulation of gene expression in multicellular organisms by affecting both the stability and translation of mRNAs. miRNAs are transcribed by RNA polymerase II as part of capped and polyadenylated primary transcripts (pri-miRNAs) that can be either protein-coding or non-coding. The primary transcript is cleaved by the Drosha ribonuclease III enzyme to produce an approximately 70-nt stem-loop precursor miRNA (pre-miRNA), which is further cleaved by the cytoplasmic Dicer ribonuclease to generate the mature miRNA and antisense miRNA star (miRNA*) products. The mature miRNA is incorporated into a RNA-induced silencing complex (RISC), which recognizes target mRNAs through imperfect base pairing with the miRNA and most commonly results in translational inhibition or destabilization of the target mRNA. The RefSeq represents the predicted microRNA stem-loop. [provided by RefSeq, Sep 2009] (NCBI Entrez Gene Database, 693158)
Link: http://www.targetscan.org/cgi-bin/targetscan/vert_70/targetscan.cgi?mirg=hsa-miR-573
